Organism: Homo sapiens
Source: Enrichr library Jensen COMPARTMENTS
Set type: proteins located in a subcellular compartment
Resource: http://compartments.jensenlab.org/

Genes (403):
A8K854, AAK1, ACADM, ADAM21, ADAM22, ADCY10, ADCY9, ADCYAP1, ADGRL1, ADGRL3, ADNP, ADORA1, ADRA2C, ALCAM, ALS2, AMIGO1, ANK1, ANK3, ANXA3, AP1S1, AP2M1, AP3B1, AP3B2, AP3D1, AP3M1,
AP3M2, AP3S1, AP3S2, APBB1, APP, ATAT1, ATCAY, ATL1, ATP1A3, ATP6V0D1, AURKA, AVIL, AZIN2, BACE1, BIN1, BLOC1S1, BLOC1S2, BLOC1S3, BLOC1S4, BLOC1S5, BLOC1S6, BOC, BSN, C1QL1, C4A,
C4B, CA2, CABP4, CAD, CADM2, CALB1, CALB2, CALCA, CAMK2D, CANX, CCK, CCN3, CCSAP, CDH8, CDK5, CDK5R1, CHRM1, CHRM2, CHRM3, CHRNA10, CIB1, CLASP2, CNGB1, CNR1, CNTF,
CNTN2, CNTN4, CNTNAP1, CNTNAP2, COBL, COMT, CORO1A, CPLX1, CPLX2, CPNE6, CPT1C, CREB1, CRH, CRHBP, CRYAB, CST3, CTNNA2, CYP17A1, DAB2IP, DAG1, DAGLA, DCC, DDC, DGKI, DICER1,
DISC1, DLG1, DLG2, DLG4, DNAJC5, DNM1, DNM3, DOCK7, DPYSL2, DRD2, DSCAM, DST, DTNA, DTNBP1, DVL1, EEA1, ELK1, EPB41L3, EPHA4, EPHA5, EPHB1, EPHB2, ERMN, FAM168B, FEZ1,
FEZ2, FGF13, FKBP15, FKBP1A, FKBP4, FLRT3, FMR1, FXR1, FZD3, GABRA2, GABRG2, GAD2, GAP43, GARS1, GDPD5, GHRH, GHRL, GLUL, GNRH1, GOT1, GPER1, GPM6A, GRIA1, GRIK2, GRIK3,
GRIK5, GRIN1, GRM2, GRM3, GRM7, HAP1, HCFC1, HCN1, HCN3, HDAC6, HEPACAM, HIF1A, HNRNPR, HOMER1, HPCA, HTR2A, HTR3A, HTT, IGF2BP1, IGHMBP2, IGSF9, IL1RAPL1, IL31RA, ILK, INPP5F,
IQGAP1, IRX3, ITGA2, KATNB1, KCNA1, KCNA2, KCNA3, KCNA4, KCNA6, KCNAB1, KCNAB2, KCNB1, KCNC2, KCNC3, KCNC4, KCNH1, KCNIP3, KCNJ11, KCNK2, KCNQ2, KCNQ3, KIF13B, KIF1A, KIF1B, KIF20B,
KIF21B, KIF3B, KIF4A, KIF5B, KIRREL3, KLHL20, KLHL24, L1CAM, LDLRAP1, LLGL1, LMTK3, LPAR3, LRFN3, LRP8, LRRC4B, LRRK2, LRRTM1, LSM1, MACO1, MAF1, MAG, MAP2K4, MAP3K12, MAPK1, MAPK8IP1,
MAPK8IP3, MAPT, MBP, MGARP, MINK1, MME, MT3, MTMR2, MTPN, MUL1, MYH10, MYH14, MYO1D, MYOC, NCAM2, NCMAP, NCS1, NDEL1, NECTIN1, NEFH, NEFM, NEK3, NF1, NFASC, NFIB,
NGDN, NMU, NPFF, NRCAM, NRG1, NRGN, NRN1L, NRP1, NRTN, NRXN1, NTNG2, NTRK1, NTRK2, NTS, NTSR1, OLFM1, OMP, OPA1, OPHN1, OPRD1, OPRK1, OXT, P2RX3, P2RX4, PACSIN1,
PAFAH1B1, PAK1, PALLD, PALM, PARD3, PARK7, PDYN, PENK, PFN2, PINK1, PNOC, POLG, PPT1, PRKCZ, PRSS12, PSEN1, PTCH1, PTK2B, PTPRK, PTPRN, PTPRN2, PTPRO, PVALB, RAB11A, RAB21,
RAB3A, RAB5A, RAB7A, RANGAP1, RAP1GAP, RET, RGS10, RNF40, RNF6, ROBO1, ROBO2, ROBO3, RTN4R, RUFY3, SACS, SARM1, SCN11A, SCN1B, SCN2A, SCN8A, SEMA3A, SEMA6A, SEPTIN11, SEPTIN5, SEPTIN6,
SERPINF1, SETX, SHTN1, SIRT2, SLC17A7, SLC17A8, SLC18A1, SLC18A2, SLC18A3, SLC1A2, SLC32A1, SLC38A2, SLC38A7, SLC5A7, SLC6A1, SLC6A3, SLC9A6, SMURF1, SNAPIN, SNCA, SNCG, SOD1, SPAST, SPG11, SPG7,
SPOCK1, SPTA1, SPTBN1, SPTBN4, SRCIN1, SRI, SRSF10, STAT1, STMN2, STMN3, STMN4, STX3, STX6, STXBP1, SV2A, SYN1, SYNGR1, SYNJ1, SYNJ2, SYP, SYT1, SYT11, SYT4, SYT7, TAC1,
TANC1, TBC1D24, TENM3, TGFB1, TGFB2, TH, TIAM1, TNFRSF1B, TNFRSF21, TPGS1, TPX2, TRPV2, TUBB3, TUBB4A, TULP1, UCHL1, UCN, UCN3, UHMK1, UNC13A, UNC13B, UNC13C, VAMP1, VPS16, WDR81,
YWHAE, ZFYVE27, ZPR1

Gene set: Axon
